Organism: Homo sapiens
Source: Harmonizome dataset HMDB Metabolites of Enzymes
Set type: metabolite
Association: protein-metabolite associations by manual literature curation
Measurement: association by literature curation

Genes (34):
PLB1, LPL, SLC27A1, LIPC, APOA4, PNLIPRP2, MOGAT3, LIPA, MOGAT1, DGAT2, P4HB, CEL, PNPLA4, CPT2, APOA1, CETP, CD36, LIPE, PNLIP, MTTP, APOA5, LIPG, APOB, PNPLA3, CPT1B,
APOC3, DGAT1, CES1, PNLIPRP1, MGLL, MOGAT2, CPT1A, LIPF, APOE

Set: TG(22:1(13Z)/14:1(9Z)/22:5(7Z,10Z,13Z,16Z,19Z))
Link: http://www.hmdb.ca/metabolites/HMDB51541
